NONHSAG032011
Homo sapiens, miEAA, NPInter precursor

microRNAs (4):
- hsa-mir-122
- hsa-mir-148a
- hsa-mir-206
- hsa-mir-448
